# positive regulation of transcription from RNA polymerase II promoter by glucose

Organism: Sus scrofa
Source: Gene Ontology annotations
Aspect: biological process
Evidence codes: IEA electronic annotation

Any process involving glucose that activates or increases the rate of transcription from an RNA polymerase II promoter.

Genes annotated directly (3):
- KAT2B (lysine acetyltransferase 2B): involved in, IEA
- MLXIPL (MLX interacting protein like): involved in, IEA
- OGT (O-linked N-acetylglucosamine (GlcNAc) transferase): involved in, IEA

Identifier: GO:0000432
Synonyms: up regulation of transcription from RNA polymerase II promoter by glucose; up-regulation of transcription from RNA polymerase II promoter by glucose; upregulation of transcription from RNA polymerase II promoter by glucose
Parent terms: is a regulation of transcription from RNA polymerase II promoter by glucose; is a carbon catabolite activation of transcription from RNA polymerase II promoter; is a positive regulation of transcription by glucose
